Organism: Arabidopsis thaliana
Source: Gene Ontology annotations
Aspect: molecular function
Evidence codes: IEA electronic annotation

Genes annotated directly (1):
- AT5G58330 (lactate/malate dehydrogenase family protein): enables, IEA

GO term: L-malate dehydrogenase (NADP+) activity
Catalysis of the reaction: (S)-malate + NADP+ = oxaloacetate + NADPH + H+.
Identifier: GO:0046554
Parent terms: is a malate dehydrogenase activity; is a oxidoreductase activity, acting on the CH-OH group of donors, NAD or NADP as acceptor
